Organism: Caenorhabditis elegans
Source: WormEnrichr library Anatomic Associations WormBase 2018
Set type: genes associated with an anatomical structure

Genes (827):
C01G6.4, pxn-1, hmg-20, tag-250, lgc-46, magi-1, rsbp-1, sca-1, dlc-3, atg-13, mig-18, tag-123, stn-2, sgcb-1, hrpc-1, rig-1, crt-1, gid-8, frpr-4, exp-2, arf-1, gpa-14, trxr-1, kqt-1, chup-1,
ZK795.3, aldo-1, T03G6.3, inx-1, unc-55, hsp-16.41, pfd-6, glb-12, tax-6, ric-3, nstp-4, sup-10, fdgt-1, kin-10, epi-1, C48B6.2, W09C5.1, unc-94, unc-98, frh-1, inx-7, F55C7.2, cbs-1, sft-4, daf-5,
pcs-1, amph-1, dhhc-10, miro-1, egl-8, ddo-3, far-2, daf-7, snf-6, rab-14, zig-8, elp-1, F08D12.7, rep-1, nono-1, egl-2, ceh-18, puf-8, aff-1, B0207.5, inx-8, kin-18, sph-1, acr-8, unc-29,
ags-3, unc-31, rcan-1, skr-5, unc-45, cnb-1, pfd-5, cct-7, eat-20, cca-1, igcm-1, elc-1, nas-7, iglr-2, mek-1, ins-27, R02E4.1, unc-64, tns-1, C06G1.1, anc-1, itr-1, kin-14, dlc-2, lin-42,
ctl-3, lat-1, nhr-206, mnk-1, nhx-5, lin-29, ceh-32, itx-1, kal-1, unc-73, slt-1, fbxl-4, usp-46, tni-4, num-1, rnf-121, obr-3, gsa-1, tbh-1, evl-20, cri-2, chn-1, nhr-207, gap-3, hgo-1,
M03D4.4, ugt-29, tni-1, ins-4, trp-1, mau-2, cbpl-1, gpa-12, dgn-1, dyn-1, rtfo-1, bicd-1, oig-4, rpl-10L, myo-2, hsp-16.48, myrf-1, frpr-18, pept-2, daf-19, daf-16, nemp-1, mtm-6, R04F11.5, let-2,
hsp-3, F23H11.5, fox-1, acy-1, T01H3.3, lev-8, ser-4, unc-17, slc-5A12, vps-2, F01F1.2, cpna-2, zfp-2, cwc-15, clec-78, cfi-1, R13H4.5, mir-1, oxa-1, emb-9, lin-12, ceh-85, T28B8.1, vav-1, tor-1,
tag-120, egl-19, snr-5, egl-36, F44B9.2, egl-20, sup-9, aak-2, lst-1, unc-80, pat-3, snx-1, mps-4, pal-1, ace-3, pxl-1, asd-2, unc-93, ifa-1, ins-3, eat-17, ins-17, nhx-8, orai-1, nkat-3,
lsm-6, T14B1.1, dpy-23, alg-1, mtm-1, unc-36, spsb-1, nab-1, vpr-1, nas-3, hut-1, drp-1, set-17, lin-66, cex-1, ucp-4, tyra-3, fre-1, sdpn-1, twf-2, grk-2, mec-1, ser-2, molo-1, zig-12,
oig-3, nas-1, gly-19, ppk-3, ceh-22, abu-6, ndx-1, tag-348, npr-22, wdr-48, T10B11.6, sap-49, nhr-18, daf-15, nhr-76, mrp-5, tsct-1, Y105E8A.14, did-2, cmk-1, rab-6.2, abts-1, elt-4, vab-1, D2007.1,
clp-1, nfm-1, sulp-7, jph-1, acs-4, unc-68, tbb-4, gap-2, ncr-1, idpb-1, gsr-1, pxn-2, bir-1, sma-6, des-2, yap-1, lagr-1, ergi-2, plx-1, atg-16.1, anmt-1, tbx-2, aqp-8, mir-67, alg-2,
ncr-2, shl-1, ccpp-1, folt-1, nhr-154, rev-1, gas-1, dyc-1, src-2, madf-11, hlh-11, try-5, pqn-57, tomm-70, pax-1, dao-5, syg-1, mvb-12, gsp-4, cki-1, sti-1, unc-38, unc-97, egrh-1, srlf-3,
W05B10.4, vps-22, dsh-1, cyld-1, bcl-7, hlh-29, ilcr-2, gem-1, madd-3, dsc-1, zfh-2, nra-2, hst-3.1, ncx-2, zig-6, hsp-16.2, ZK829.7, mig-38, ced-1, gon-14, mif-2, pha-4, vps-25, nucb-1, egl-15,
lst-4, ceh-2, fbxa-64, ref-1, mif-3, lim-8, lit-1, hbl-1, ubq-2, lim-9, pfd-3, egl-44, vps-13A, cpi-2, F41E7.6, bkip-1, pas-5, zag-1, aakg-4, chs-2, ebax-1, rabi-1, C46H11.6, nkb-1, gly-18,
pak-1, kin-29, unc-54, ddr-1, fln-2, abu-14, aakg-5, ser-1, pqn-35, D2096.6, C33A11.2, acs-2, syg-2, rgs-2, ins-23, gcy-11, glc-1, ari-1.1, goa-1, mig-1, ins-15, tni-3, act-4, ins-21, mkk-4,
abu-5, mboa-7, C46G7.2, cln-3.1, zipt-17, adt-1, ZK792.7, glb-14, C18B2.3, hsp-4, F37H8.5, elt-1, cts-1, fntb-1, C01B10.3, unc-43, casy-1, ant-1.4, cth-2, T22C1.6, dbl-1, nlp-3, pitr-1, ddl-1, lgc-34,
ncs-4, sel-7, epg-9, csk-1, gei-8, clh-2, acr-2, M60.6, nas-28, dylt-3, ctn-1, smp-1, lpin-1, pud-3, nas-14, inx-5, ilys-2, pdi-6, acs-20, ceh-34, mua-3, anoh-1, fcho-1, R09A8.5, unc-22,
ola-1, rin-1, unc-63, C35E7.4, dig-1, amx-2, ergi-3, aakg-3, cua-1, K05B2.2, unc-129, ceh-13, sea-2, ant-1.2, lgc-55, unc-9, pudl-2, arg-1, lgc-35, slo-2, nlp-8, npr-15, cwn-1, nape-2, etr-1,
hsp-90, acr-16, pad-2, stim-1, let-60, epg-8, epg-4, ten-1, seb-2, snap-29, nud-2, mlc-2, ilys-1, unc-87, bar-1, selt-1.1, pcbd-1, ldb-1, rbc-1, eat-5, acr-7, lin-39, sms-1, madd-2, ins-8,
unc-51, inx-9, tmem-184, efn-2, pat-10, pfd-1, exc-4, slo-1, ost-1, dmd-7, apx-1, anmt-2, glb-20, paqr-2, hmgr-1, islo-1, nkcc-1, ser-7, pink-1, fli-1, rga-3, skat-1, srp-2, tmie-1, scpl-1,
ifb-1, uig-1, cdc-25.2, F08G12.1, ooc-5, egl-5, egl-13, lin-23, numr-2, W06H8.6, bcat-1, hil-1, pkc-3, paqr-3, mrpl-44, unc-15, pho-14, W05F2.4, tpk-1, prdx-2, unc-108, ikke-1, lin-52, deg-1, C41D11.3,
rab-19, irk-1, ceh-24, hpk-1, eat-6, tomm-40, lam-3, eat-2, inx-14, unc-95, ant-1.1, abu-11, mett-10, tdc-1, hen-1, cdf-1, tag-30, hlh-8, mec-6, sri-19, ncx-10, epg-3, F41C3.2, yop-1, srab-4,
cog-1, ehbp-1, nlp-15, sra-13, daf-41, ppfr-1, ife-4, nhr-40, gtl-2, tbc-2, cyp-33E2, zmp-2, glo-4, kcc-1, nhr-208, mlc-1, dpy-22, mig-6, mfap-1, exp-1, set-18, oga-1, anmt-3, mboa-6, atg-16.2,
ver-1, unc-49, cgt-1, nca-2, pash-1, epg-7, ins-1, unc-27, flp-5, K08D12.3, pac-1, ptl-1, dyb-1, unc-60, cle-1, ser-5, smf-2, R12E2.11, akt-2, R07E5.7, unc-23, vang-1, twk-1, skp-1, grl-11,
zig-7, sod-3, cpl-1, kvs-1, dhs-21, dmd-10, ckk-1, C54D10.5, egl-4, plr-1, sli-1, F54C9.7, smo-1, sulp-3, angl-1, npr-16, ncx-8, lis-1, stn-1, djr-1.2, drl-1, R05G6.10, jud-4, mlc-3, K07F5.16,
fhod-1, fln-1, puf-9, dhs-5, clh-3, dhhc-4, sgca-1, trpa-1, nra-4, ntr-2, mpz-1, ufd-2, nssp-84, ver-3, nfi-1, peb-1, wdr-5.1, dct-1, dnj-1, ppk-1, nlr-1, csq-1, tat-3, unc-62, unc-1,
numr-1, pat-6, ccch-1, daf-9, lsy-22, sma-3, wwp-1, cgt-3, akt-1, T12D8.9, hlh-25, sup-37, gly-2, tsp-17, pha-2, wrt-5, arrd-15, par-3, xnp-1, nas-32, unc-50, C29F5.1, cdr-4, sma-1, gpa-2,
egl-30, kcc-2, drr-2, unc-53, elo-2, pnc-1, ilys-3, ncs-1, unc-40, tig-2, unc-112, mig-14, ufm-1, bath-42, vps-18, unc-7, aex-2, vab-23, daf-12, gpa-9, nid-1, rig-6, phf-5, inx-6, xbx-6,
Y47D3A.14, ins-7, atx-3, cah-4, cdh-4, cct-2, nas-23, R12E2.7, trak-1, F41C3.8, gon-1, mrpl-18, eva-1, prmt-1, tyr-2, epg-5, catp-6, nape-1, mps-2, K09A9.6, nlp-9, T04A6.1, ace-4, ubc-25, rsu-1,
inx-2, nas-6, gnrr-1, gcy-35, ace-2, scav-3, alp-1, unc-103, smim-14, igcm-3, abu-15, myo-3, somi-1, hgap-2, miz-1, nas-15, daf-14, kin-32, ace-1, trx-2, smn-1, gpr-158, tph-1, Y40B1B.7, inx-11,
hmbx-1, inx-20, nas-39, cacn-1, ceh-12, sup-18, dnj-27, pkn-1, mab-10, blmp-1, utx-1, glc-2, dys-1, cwn-2, unc-32, pdhk-2, exc-5, hlh-2, kcnl-2, nmr-1, unc-52, gar-3, nas-19, ddo-2, gop-1,
arf-6, C17E4.2, clh-6, glb-26, tcl-2, gpa-16, unc-44, K12H6.12, spp-7, gpb-2, mls-1, snf-11, inx-3, pat-4, eat-16, mlp-1, inx-10, gly-11, asps-1, shc-1, cpn-3, bbln-1, vps-36, ketn-1, glb-10,
cul-5, hsp-16.1, nhr-22, unc-89, dre-1, plc-3, unc-120, pcm-1, unc-96, arf-5, F13B12.1, F09G2.2, avr-15, daf-28, smp-2, smf-1, paqr-1, tba-9, scrm-3, lgg-1, asd-1, aakb-1, unc-71, rig-4, inx-22,
lev-11, ins-22

Gene list: non-striated muscle(WBbt:0005780)
